# LINC02725

Organism: Homo sapiens
Source: Enrichr library lncHUB lncRNA Co-Expression
Set type: genes whose expression correlates most with the named gene across public RNA-seq samples
Resource: https://amp.pharm.mssm.edu/lnchub/

Genes (100):
- KRT17 (keratin 17)
- C19orf33 (chromosome 19 open reading frame 33)
- GNA15 (G protein subunit alpha 15)
- PSMB7 (proteasome 20S subunit beta 7)
- TCIRG1 (T cell immune regulator 1, ATPase H+ transporting V0 subunit a3)
- C11orf91 (chromosome 11 open reading frame 91)
- LAMC2 (laminin subunit gamma 2)
- CSF2 (colony stimulating factor 2)
- C10orf55 (chromosome 10 putative open reading frame 55)
- ADAM19 (ADAM metallopeptidase domain 19)
- VEGFC (vascular endothelial growth factor C)
- OCSTAMP (osteoclast stimulatory transmembrane protein)
- GPR68 (G protein-coupled receptor 68)
- SLC16A3 (solute carrier family 16 member 3)
- PANX3 (pannexin 3)
- TPBG (trophoblast glycoprotein)
- MEAK7 (MTOR associated protein MEAK7)
- EOGT (EGF domain specific O-linked N-acetylglucosamine transferase)
- MATK (megakaryocyte-associated tyrosine kinase)
- ZNF705A (zinc finger protein 705A)
- SMCO2 (single-pass membrane protein with coiled-coil domains 2)
- CFL1 (cofilin 1)
- PLSCR3 (phospholipid scramblase 3)
- HTR7 (5-hydroxytryptamine receptor 7)
- PLEK2 (pleckstrin 2)
- SSC4D (scavenger receptor cysteine rich family member with 4 domains)
- EXT1 (exostosin glycosyltransferase 1)
- GJB3 (gap junction protein beta 3)
- MMP10 (matrix metallopeptidase 10)
- LGALS1 (galectin 1)
- YAP1 (Yes1 associated transcriptional regulator)
- ADAM8 (ADAM metallopeptidase domain 8)
- SIGLEC15 (sialic acid binding Ig like lectin 15)
- CTSK (cathepsin K)
- TUBB6 (tubulin beta 6 class V)
- POLE4 (DNA polymerase epsilon 4, accessory subunit)
- PLAUR (plasminogen activator, urokinase receptor)
- DSE (dermatan sulfate epimerase)
- KRTAP2-3 (keratin associated protein 2-3)
- MMP14 (matrix metallopeptidase 14)
- INHBA (inhibin subunit beta A)
- MMP13 (matrix metallopeptidase 13)
- RGS10 (regulator of G protein signaling 10)
- PPP1R14B (protein phosphatase 1 regulatory inhibitor subunit 14B)
- BMP1 (bone morphogenetic protein 1)
- ACOT9 (acyl-CoA thioesterase 9)
- CAVIN3 (caveolae associated protein 3)
- ACTB (actin beta)
- LETM2 (leucine zipper and EF-hand containing transmembrane protein 2)
- COX6B2 (cytochrome c oxidase subunit 6B2)
- S100A2 (S100 calcium binding protein A2)
- LAMA3 (laminin subunit alpha 3)
- CLEC4A (C-type lectin domain family 4 member A)
- C1orf74 (chromosome 1 open reading frame 74)
- CASP4 (caspase 4)
- EFEMP1 (EGF-like fibulin extracellular matrix protein 1)
- RHOD (ras homolog family member D)
- AJUBA (ajuba LIM protein)
- JDP2 (Jun dimerization protein 2)
- AKIP1 (A-kinase interacting protein 1)
- CLMB (calcimembrin)
- GZMA (granzyme A)
- SLC37A2 (solute carrier family 37 member 2)
- ANXA8L1 (annexin A8 like 1)
- MSANTD3 (Myb/SANT DNA binding domain containing 3)
- PPP1R18 (protein phosphatase 1 regulatory subunit 18)
- PSTPIP1 (proline-serine-threonine phosphatase interacting protein 1)
- TM4SF19-DYNLT2B (TM4SF19-DYNLT2B readthrough (NMD candidate))
- EFNB1 (ephrin B1)
- SLC9B2 (solute carrier family 9 member B2)
- RUFY4 (RUN and FYVE domain containing 4)
- RND3 (Rho family GTPase 3)
- ACP5 (acid phosphatase 5, tartrate resistant)
- EXT2 (exostosin glycosyltransferase 2)
- DCBLD1 (discoidin, CUB and LCCL domain containing 1)
- TM4SF19 (transmembrane 4 L six family member 19)
- TECRL (trans-2,3-enoyl-CoA reductase like)
- MMP9 (matrix metallopeptidase 9)
- TMSB10 (thymosin beta 10)
- F3 (coagulation factor III, tissue factor)
- DCUN1D5 (defective in cullin neddylation 1 domain containing 5)
- LAMB3 (laminin subunit beta 3)
- TNFRSF12A (TNF receptor superfamily member 12A)
- ANXA2 (annexin A2)
- LY6K (lymphocyte antigen 6 family member K)
- CDH3 (cadherin 3)
- MT2A (metallothionein 2A)
- IL1A (interleukin 1 alpha)
- OSCAR (osteoclast associated Ig-like receptor)
- IL24 (interleukin 24)
- RCN3 (reticulocalbin 3)
- CPA4 (carboxypeptidase A4)
- ANKLE2 (ankyrin repeat and LEM domain containing 2)
- BCAR3 (BCAR3 adaptor protein, NSP family member)
- HRAS (HRas proto-oncogene, GTPase)
- PLAU (plasminogen activator, urokinase)
- SPHK1 (sphingosine kinase 1)
- SNAI2 (snail family transcriptional repressor 2)
- ANXA8 (annexin A8)
- NKX2-2 (NK2 homeobox 2)
